XPC complex
Homo sapiens, Enrichr library Jensen COMPARTMENTS

Set type: proteins located in a subcellular compartment
Resource: http://compartments.jensenlab.org/

Genes (160):
ABCC10, ACTB, ADA, ADGRA2, AGGF1, APEX1, AQR, ATM, BBC3, BRCA1, BRCA2, BTG2, C19orf33, CCNG1, CCNH, CDK7, CDKN1A, CETN1, CETN2, CHAF1B, CHEK1, CHEK2, CHRNA3, CHRNA5, CLDN18,
CNTLN, COL8A1, CUL4A, CUL4B, CYP1A1, CYP2C8, CYP2C9, CYP2E1, DDB1, DDB2, DHFR, E2F4, EPHX1, ERCC1, ERCC2, ERCC3, ERCC4, ERCC5, ERCC6, ERCC8, EXO1, FANCD2, FANCG, FBRSL1, FDXR,
FEN1, FGFR4, FHIT, GADD45A, GRHL1, GRK6, GSTM1, GSTP1, GSTT1, GTF2H1, GTF2H2, GTF2H5, GTSE1, H2AX, HPRT1, HSA-MIR-744-3P, HSPA1B, HUS1, IER5, IP6K3, ITIH1, KIN, LCMT2, LIG4, LINC-PINT,
MAPK8IP2, MC1R, MDM2, MGMT, MIR890, MLH1, MMS19, MRE11, MSH2, MSH3, MSH6, MTHFR, MTRR, MUTYH, NDUFB4, NEIL1, NKX2-8, NQO1, NR1H2, OGG1, OTUD4, PARP1, PCBP4, PINC, PMS1,
POC5, POGLUT1, POLD1, POLD2, POLH, POLN, POLR1G, POLR2I, PPM1D, PPP1R13L, PRDX4, PRKDC, PSMD4, PTPN4, RAD23A, RAD23B, RAD51, RAD9A, RECQL, RESP18, REV1, RFC4, RHBDD3, RNF111, RPA3,
RRM2B, SELENOW, SEMA4G, SESN1, SFI1, SPAG4, STN1, TAF15, TDG, TNFAIP2, TOP3B, TOPBP1, TOR3A, TP53, TP53I3, TP73, TPMT, TULP1, UGT1A6, UNG, USP24, VARS1, WWOX, XAB2, XPA,
XPC, XRCC1, XRCC2, XRCC3, XRCC4, XRCC5, XRCC6, YBX1, ZFHX3, ZMAT3
